Gene set: Acute lymphoblastic leukemia
Species: Homo sapiens
Database: Enrichr library Rare Diseases GeneRIF Gene Lists
Set type: genes associated with a disease
Resource: https://www.ncbi.nlm.nih.gov/gene/about-generif

Genes (133):
ERCC2, HLA-B, KIR2DL1, CREBBP, KDM1A, MIR155, TLX3, MTR, NOS3, CDK6, CYP3A5, NOTCH3, KMT2A, CREB1, NCAM1, MTHFR, TNFSF13, NUDT15, KIT, ABCC2, CTLA4, TNFAIP3, XRCC1, PTK2, ITGA4,
ABCG2, IL2RA, PAX5, AFF1, IL7R, MEIS1, DUX4, PRKCA, TPMT, STAT3, FLT3, GSTM1, MIR223, MIR181A1, TERT, PLK1, RUNX1, CDKN2A, CDKN2B, CD19, BCL2, BTG1, KLF4, PARP1, BCL2L11,
ETV6, PDGFRA, CCND1, AICDA, ITPA, LMO2, ERG, GSTP1, ASNS, CEP72, CCN2, RB1, AKT1, IKZF3, EP300, TAL1, BCL6, CYP1A1, IKZF1, NFKB1, LMO1, MYB, ZNF423, ABCC4, KRAS,
MTOR, PIP4K2A, PTPRC, GATA3, ZNF384, NT5C2, MIR146A, IGF1R, SLCO1B1, FPGS, PHF6, CXCR4, MDM2, NR3C1, ATR, NOTCH1, FOXM1, BCL11B, CRLF2, PDGFRB, IL15, MYC, WT1, MIR21, CHEK1,
TP53, SLC19A1, TYMS, NRAS, NOTCH2, ABL1, CXCL12, BCR, BECN1, FOXP3, PBX1, DNMT1, MIR34B, PTEN, SH2B3, GSTT1, IGF2BP1, HFE, CTNNB1, TNF, JAK2, CDKN1A, FAS, CDKN1B, EZH2,
CEBPE, ARID5B, FBXW7, DNMT3A, ABCB1, HOXA9, TCF3, CASP8AP2
